# omega peptidase activity

Organism: Bos taurus
Source: Gene Ontology annotations
Aspect: molecular function
Evidence codes: EXP inferred from experiment; IEA electronic annotation

Catalysis of the cleavage of non-standard peptide bonds releasing substituted amino acids such as pyroglutamate or cleave isopeptide bonds, such as many deubiquitinating enzymes.

Genes annotated directly (2):
- GGH (gamma-glutamyl hydrolase): enables, IEA
- APEH (acylaminoacyl-peptide hydrolase): enables, EXP PMID:8375399; IEA

Further genes annotated to more specific terms (8):
GGT5, ASRGL1, GGT7, PGPEP1, GGT1, PGPEP1L, TRHDE, GGT6

Identifier: GO:0008242
Parent terms: is a peptidase activity
Child terms with annotated genes: leukotriene-C(4) hydrolase activity (1); beta-aspartyl-peptidase activity (1); pyroglutamyl-peptidase activity (3); gamma-glutamyl-peptidase activity (1); glutathione gamma-glutamate hydrolase (4)
